# lymphatic endothelial cell differentiation (GO:0060836)

Organism: Rattus norvegicus
Source: miEAA, GO Annotations indirect mature

microRNAs (2):
rno-miR-494-3p, rno-miR-99a-5p
